CCA tRNA nucleotidyltransferase activity
Dictyostelium discoideum, Gene Ontology annotations

Catalysis of the reaction: a tRNA precursor + ATP + 2 CTP = a tRNA with a 3' CCA end + 3 diphosphate.

Identifier: GO:0004810
Parent terms: is a cytidylyltransferase activity; is a catalytic activity, acting on a tRNA
Aspect: molecular function
Evidence codes: IDA direct assay

Genes annotated directly (2):
- DDB_G0271378 (hypothetical protein): enables, IDA PMID:32717856
- DDB_G0293504 (hypothetical protein): enables, IDA PMID:32717856
